Organism: Homo sapiens
Source: Probes & Drugs

Targets (5):
- TSHR (thyroid stimulating hormone receptor): biochemical pActivity 4.4
- HSD17B10 (hydroxysteroid 17-beta dehydrogenase 10): biochemical pActivity 4.4
- ALDH1A1 (aldehyde dehydrogenase 1 family member A1): biochemical pActivity 4.4
- NOS2 (nitric oxide synthase 2): inhibitor; biochemical pActivity 4.75; cellular pActivity 4.75
- NOS1 (nitric oxide synthase 1): biochemical pActivity 4.92

Compound: AMINOTHIAZOLE
